Urolithin B
Homo sapiens, Probes & Drugs

Targets (4):
- AMPC: biochemical pActivity 4.75
- IMPA1 (inositol monophosphatase 1): biochemical pActivity 4.9
- NPSR1 (neuropeptide S receptor 1): biochemical pActivity 5.3
- RXFP1 (relaxin family peptide receptor 1): biochemical pActivity 4.85
